Gene list: SKMEL30 SKIN TenPx22
Species: Homo sapiens
Database: Enrichr library CCLE Proteomics 2020
Set type: proteins with high abundance in a cell line or tissue by mass spectrometry
Resource: https://portals.broadinstitute.org/ccle

Genes (415):
FNIP1, MLANA, MYO5A, MUC19, RMND5B, CABLES1, VDAC1, NES, KIRREL1, COX5B, IRF2BP2, SH3TC1, SLC16A4, MSI2, GGA1, ZBTB3, POLR2J, ABCD1, RAC3, NDUFA5, H2AC4, QDPR, COMMD10, NAB2, PAEP,
TYRP1, LCORL, RAB17, NCOA2, DES, STX3, GLRX2, NAGK, RAB38, PRPH, HPS5, BOC, ST3GAL5, COX7B, ATP6V1A, AASS, NIPAL1, CPOX, DAB2, HABP4, INTS11, TCEAL9, GRSF1, NR4A3, WDR55,
NDEL1, POMGNT2, RAB33B, XTBD1, SYNGR1, RTCA, CLEC11A, FCRLA, DNASE2, GYPC, WARS1, ATP6V1B2, IGSF8, GIMAP1, OXNAD1, SECISBP2L, STK10, FKBP8, HINT1, MYO18B, SNX5, INPP5F, SPAG17, PEX6, CCDC51,
RETSAT, DUSP4, MYO3A, ELOA, CREBRF, CHST6, SLC23A2, UNK, WDFY1, ATP5F1A, GNPTAB, PLEKHO2, PLXNC1, PRKAR1A, MESD, ATOX1, PAM, MRPL55, FAR2, CA14, ENG, PIP4K2B, TNFRSF19, SEMA5A, ARMC9,
STXBP1, SNCA, SLC6A15, DCLRE1C, ACP5, PIGM, CDC16, GMPR, MICAL1, PTPRM, PACC1, MED7, PMEL, SS18L1, ZNF787, FKBP2, BRMS1, LZTS2, METTL9, ZCCHC17, AMDHD1, HLA-A, CD63, MREG, INPPL1,
HADH, MRPL48, CAP1, PPIP5K2, TIMP2, FRMD4A, GGH, NAP1L5, GYG2, MIMS2, ATP6V1B1, SCUBE2, GPR143, DCTN2, CLPB, IQSEC2, RAB6C, ZNF827, ANKS1B, COMMD2, CCSER2, STK36, SLC25A44, TACC1, TGOLN2,
SV2A, CTSB, MICOS10, HSF1, FZD8, MACF1, PACS2, CHCHD3, TOE1, TTYH2, NEFH, COA4, GLO1, NDUFAF5, ITGA7, TGFA, ZCCHC9, ETV5, IDH3G, AIFM1, AK2, ACSL3, HNRNPDL, VGF, SLC43A3,
SLC16A6, DPY30, SCARF2, FGD5, NCKAP5L, PET100, TXLNB, FCHSD1, ACOT7, STX12, SMIM19, MAK16, FER, VIM, SIRAL2, CTSF, TRABD, EGLN1, PLEKHG4B, LRIF1, CCDC60, HTRA2, LZTS1, ZNF654, SUCLG2,
SNAPC1, MCAM, HLA-DRB4, SPTA1, ASPNAT, UBL7, GK, GORAB, ITPKB, COPS6, ABL2, ZSCAN20, PIGA, CREB3L1, CYP27A1, MAP3K1, BNIP2, FIG4, BCL2L14, RCHY1, TUSC3, GAGE2A, PRKD3, MSRA, RNF169,
FABP3, HSPA9, MRPL28, CCDC71L, SPICE1, MTERF3, HDAC4, SPRY4, FAP, LAMTOR1, RNF168, PIKFYVE, MYO10, CC2D1B, SLC25A46, POP4, VPS28, VAMP4, H2AC18, EPB41L4A, RTN4R, CLIP2, GSPT2, ARAP1, SPART,
RASSF3, MELTF, TIGD1, SEPTIN11, GLUD2, TET2, LYRM9, IRF4, SGCB, NDUFS3, DCT, NEDD4L, MRPL41, PI4K2A, ATP6V1E1, CYTH3, LAMTOR2, NPM1, SIRPA, AKT3, ATN1, PLP1, HMBOX1, DSTYK, AMDHD2,
CLCN7, SRSF7, CDK2, MYO9B, PLEKHA3, PROM1, IL1RAP, MPHOSPH6, CBR3, BET1L, TPP1, SLU7, OSTM1, CLEC2B, IDH3A, ZBTB9, MLLT1, DLGAP1, PLK4, HARS2, RAB27A, GPR161, SORT1, NHSL1, LYST,
FAM110C, ZFYVE16, PSMD14, TFE3, MTX2, IDH3B, AKT2, CROCC, ARL6IP4, ISG20, MNAT1, KANK1, ATP5ME, NAGPA, WDR41, PDK3, C1D, FH, VMA22, TRMT2A, FKBP1A, TYSND1, SLC39A3, MED9, WAC,
CAPZB, SLC45A2, NDUFB1, UGT2B17, RAB32, TAF3, SDHAF3, PIP4K2A, DYNLT3, PAG1, GMPR2, RRAGA, RENBP, HADHA, SORBS1, PLEKHB2, B3GLCT, STX7, CYP2U1, ECM1, ESRRB, CNTROB, NR2C2, KGD4, NISCH,
WIPI1, CHUK, SLC2A10, PYGO1, COMMD5, TPPP, EDRF1, CPEB4, GNPTG, PCDH20, CDH7, HGS, TUBA1C, EIF2B2, VAT1, CACUL1, MLIP, SDCBP, TRMT11, ATP5F1B, TMX2, BRF2, EYA4, AKR1C4, DET1,
AGFG2, LRCH4, TDRD7, TOLLIP, EPSTI1, SEMA4C, HPS3, MRPL42, EEA1, NEU3, FAT4, SLC27A1, UNC13B, CHL1, GSTO1, ADGRG1, TRPC6, UNC119, MTFR1L, PRDM8, MRPL46, CTSA, MLPH, CPT2, R3HCC1L,
TYR, FRMD8, FMN1, THEM4, CSPG4, ETV3, ATP6V1G1, ATP6V1F, ATG14, ACADM, DIPK1A, ASAH1, RBM19, BCL2L13, PIR
